intracellular calcium ion homeostasis
Bos taurus, Gene Ontology annotations

A homeostatic process involved in the maintenance of a steady state level of calcium ions within a cell.

Identifier: GO:0006874
Synonyms: cellular calcium ion homeostasis
Parent terms: is a intracellular monoatomic cation homeostasis; is a calcium ion homeostasis
Child terms with annotated genes: Golgi calcium ion homeostasis (2); endoplasmic reticulum calcium ion homeostasis (13); regulation of cytosolic calcium ion concentration (34); mitochondrial calcium ion homeostasis (14)
Aspect: biological process
Evidence codes: IBA biological aspect of ancestor; IEA electronic annotation; ISS sequence or structural similarity

Genes annotated directly (11):
- PLN (phospholamban): involved in, ISS; IEA
- PTH (parathyroid hormone): involved in, IEA; IBA
- DHRS7C (dehydrogenase/reductase 7C): involved in, ISS; IBA
- STC2 (stanniocalcin 2): involved in, IBA; IEA
- SLC8A1 (solute carrier family 8 member A1): involved in, IBA; ISS
- ATP2C1 (ATPase secretory pathway Ca2+ transporting 1): involved in, ISS; IBA; IEA
- ATP2B4 (ATPase plasma membrane Ca2+ transporting 4): involved in, ISS; IEA
- CASR (calcium sensing receptor): involved in, ISS; IBA; IEA
- SLC8A2 (solute carrier family 8 member A2): involved in, IBA; IEA
- CALB2 (calbindin 2): involved in, IEA; ISS
- EDN1 (endothelin 1): involved in, IBA; IEA

Genes annotated directly: involved in, IEA (26):
ATP1B1, CCL5, CCL8, CD40, CDH5, DRD3, DRD4, EDNRA, GCM2, HTR2A, HTR2B, NPPC, NPTN, PKHD1, RYR1, RYR2, RYR3, SLC10A7, SLC30A1, SLC8A3, SPPL2C, STIM2, TNFRSF11A, TPCN2, TRPA1,
VPS54

Genes annotated directly: involved in, IBA (14):
SLC24A1, ATP2A3, SLC24A4, ATP2A1, ATP13A5, STIM1, ATP13A1, PTH1R, SLC24A5, SLC24A2, ATP13A4, STC1, EDN2, SLC24A3

Genes annotated directly: involved in, ISS (6):
RMDN3, CHRNA7, VAPB, RGN, STOML2, CCL3

Further genes annotated to more specific terms (57):
FATE1, WNT5A, CNR1, HCRTR2, FKBP1B, ITPR1, TMCO1, CALB1, MICU1, TSPOAP1, DMTN, TMEM178A, CLCC1, MCUB, SMDT1, PSEN1, ATP2B2, PACS2, TRPC4, CAV1, SV2B, A0AAA9S9T4, SYNPO, KCTD17, PML,
ASPH, LETM1, CAV2, WFS1, OSBPL2, HCRTR1, TRPC2, ATP2B1, MAIP1, SELENOK, TGM2, TRPC3, CACNA1A, CCDC47, LOC407218, KCNH1, KCNK16, MICU3, AFG3L2, CAV3, SLC35G1, TRPC6, BAK1, MCU, CDH23,
MCUR1, ANXA6, TRPC7, TMEM165, TUNAR, TRPC1, PDZD8
